microRNA set: regulation of cell projection size (GO:0032536)
Species: Mus musculus
Database: miEAA, GO Annotations indirect mature

microRNAs (1):
- mmu-miR-7b-5p
